Organism: Mus musculus
Source: Mouse Genome Informatics, Mammalian Phenotype annotations of single-gene genotypes

Genes whose perturbation gives this phenotype (16):
- Dab2 (disabled 2, mitogen-responsive phosphoprotein): Dab2<tm2.2Xxx>/Dab2<tm2.2Xxx> PMID:24168030
- Exosc2 (exosome component 2): Exosc2<em1(IMPC)J>/Exosc2<em1(IMPC)J> PMID:37940010
- Fgfr1 (fibroblast growth factor receptor 1): Fgfr1<tm5.2Sor>/Fgfr1<tm5.2Sor> PMID:26341559
- Foxa2 (forkhead box A2): Foxa2<tm1Jrt>/Foxa2<tm1Jrt> PMID:8069909
- Gata6 (GATA binding protein 6): Gata6<tm2.2Sad>/Gata6<+> PMID:25209243
- Hnf1b (HNF1 homeobox B): Hnf1b<tm1Sce>/Hnf1b<tm1Sce> PMID:10518496
- Kansl3 (KAT8 regulatory NSL complex subunit 3): Kansl3<em1(IMPC)J>/Kansl3<em1(IMPC)J> PMID:38769918
- Kif16b (kinesin family member 16B): Kif16b<tm1.2Noh>/Kif16b<tm1.2Noh> PMID:21238925
- Lamc1 (laminin, gamma 1): Lamc1<tm1Edg>/Lamc1<tm1Edg> PMID:9885251
- Rbbp4 (retinoblastoma binding protein 4, chromatin remodeling factor): Rbbp4<em1(IMPC)Mbp>/Rbbp4<em1(IMPC)Mbp> PMID:32285100
- Sall4 (spalt like transcription factor 4): Sall4<tm1Yam>/Sall4<tm1Yam> PMID:19476507
- Taf5 (TATA-box binding protein associated factor 5): Taf5<em1(IMPC)J>/Taf5<em1(IMPC)J> PMID:38593904
- Ugdh (UDP-glucose dehydrogenase): Ugdh<lzme>/Ugdh<lzme> PMID:14505572
- Zc3h4 (zinc finger CCCH-type containing 4): Zc3h4<em1(IMPC)Mbp>/Zc3h4<em1(IMPC)Mbp> PMID:33246328
- Znhit1 (zinc finger, HIT domain containing 1): Znhit1<em1(IMPC)J>/Znhit1<em1(IMPC)J> PMID:39194072
- Znhit2 (zinc finger, HIT domain containing 2): Znhit2<em1(IMPC)J>/Znhit2<em1(IMPC)J> PMID:39194072

Further genes annotated to more specific terms (6):
Atp2b1, Dctn6, Fgfr2, Med20, Nanog, Prim1

Phenotype: abnormal primitive endoderm morphology
any structural anomaly of the transient thin monolayer of cuboidal cells that comprise the lower layer of the bilaminar embryonic disk; the hypoblast cells contribute to several extraembryonic structures, but do not contribute to the embryo
Identifier: MP:0011183
Synonyms: abnormal PE morphology; abnormal PrE morphology; abnormal primary endoderm morphology
Parent terms: is a abnormal bilaminar embryonic disk morphology
Child terms with annotated genes: absent primitive endoderm (7)
